# hsa-miR-4791

Organism: Homo sapiens
Source: Harmonizome dataset TargetScan Predicted Conserved microRNA Targets
Set type: microRNA
Association: target gene-microRNA associations predicted using conserved miRNA seed sequences
Measurement: association by computational motif search

Genes (90):
TENM1, DVL3, BNIP3L, MB21D2, NKRF, CADM1, RAD23B, JOSD1, ABCA8, EFCAB14, PARP8, PCDH9, GAN, BCOR, ZIC3, GPR153, CALN1, CACNA1D, PHF8, PHIP, SLITRK1, SYNJ1, MPZL1, STAU1, CCSER1,
RAVER2, RYBP, PDE2A, ROBO2, USP27X, ACER3, RAB39B, TAB3, MAGI2, MTX3, UBR2, PAPOLG, BCL11A, KCNAB3, GALNT7, IGF2BP2, IRF2BP2, KANSL1, MAP3K13, SEMA5B, SMPD3, FANCF, DIS3, ANKRD50, FZD8,
ADGRL2, ARID2, BACH2, EIF4E3, SLC35D1, ACIN1, LNPK, GRIA2, AEBP2, RAB11A, EML6, PLPP3, RNF150, NFIB, WNT3A, RND2, FBXO11, ZNF81, NCOA7, KCNH8, RUNX1T1, ETV1, ATP7A, MARCKS, NRK,
UVRAG, PTPRD, DBT, CBX5, SAP30L, TANC2, LDLRAD4, EBF1, KDM5A, NFIX, NEXMIF, DCLK1, NFAT5, TRIQK, ZNF618

Link: http://www.targetscan.org/cgi-bin/targetscan/vert_70/targetscan.cgi?mirg=hsa-miR-4791
